Metal Ion Transport (GO:0030001)
Homo sapiens, Enrichr library GO Biological Process 2026

Set type: genes annotated to a Gene Ontology biological process
Resource: http://www.geneontology.org/

Genes (200):
ABCC8, ANXA6, AQP1, ASIC1, ATP1A2, ATP1A4, ATP2A1, ATP2A3, ATP2B2, ATP2C1, CACNA1D, CACNA1S, CACNA2D1, CACNB1, CACNB2, CACNB3, CACNB4, CACNG3, CACNG6, CACNG7, CACNG8, CALCRL, CAMK2A, CATSPER1, CATSPER2,
CATSPER3, CATSPER4, CAV1, CCL3, CCL5, CCL8, CCR1, CCR5, CDH23, CHP1, CHRFAM7A, CHRNA1, CHRNA10, CHRNA2, CHRNA3, CHRNA4, CHRNA5, CHRNA6, CHRNA7, CHRNA9, CHRNB1, CHRNB2, CHRNB3, CHRNB4, CHRND,
CHRNE, CHRNG, CLDN16, CNGA1, CNGA2, CNGA4, CNGB1, CNNM4, CSN2, CYP27B1, FGF13, FYN, GHITM, GRIN3A, HTR3A, HTR3B, HTR3C, HTR3D, HTR3E, ITPR1, KCNA10, KCNA2, KCNA3, KCNA4, KCNA5,
KCNA6, KCNAB1, KCNAB3, KCNB2, KCNC1, KCNC2, KCNC3, KCNC4, KCND3, KCNF1, KCNG1, KCNH1, KCNH2, KCNH3, KCNH4, KCNH5, KCNH7, KCNH8, KCNIP2, KCNJ10, KCNJ12, KCNJ13, KCNJ15, KCNJ16, KCNJ2,
KCNJ3, KCNJ4, KCNJ5, KCNJ6, KCNJ8, KCNK1, KCNK16, KCNK17, KCNK18, KCNK3, KCNK4, KCNK5, KCNK6, KCNK7, KCNK9, KCNMA1, KCNMB1, KCNMB2, KCNMB3, KCNMB4, KCNN1, KCNN2, KCNN4, KCNQ4, KCNS1,
KCNS2, KCNS3, KCNV1, LETM1, LRP2, MAGT1, MMGT1, NDUFA9, NIPA1, NIPA2, NIPAL1, NIPAL2, NIPAL3, NIPAL4, PANX1, PKD1, PKD2, RAMP1, RAMP2, RAMP3, RYR1, RYR2, RYR3, SCN1A, SCN2A,
SCN3A, SCN3B, SCN4A, SCN4B, SCN5A, SCN8A, SELENOK, SLC11A1, SLC11A2, SLC12A3, SLC13A1, SLC17A2, SLC17A3, SLC17A4, SLC17A7, SLC23A1, SLC24A1, SLC30A10, SLC31A1, SLC34A3, SLC38A7, SLC3A2, SLC41A1, SLC41A2, SLC4A11,
SLC4A4, SLC5A12, SLC5A5, SLC5A6, SLC5A8, SLC9B2, SLN, TMEM165, TMEM43, TPT1, TRPC1, TRPC3, TRPC4, TRPC5, TRPM1, TRPM2, TRPM3, TRPM4, TRPM5, TRPM6, TRPM7, TRPV4, TRPV5, TRPV6, TUSC3
